# Natural killer cell, Intestine

Organism: Mus musculus
Source: CellMarker 2.0
Tissue: Intestine
Condition: normal

Marker genes (11):
- Ccl5 (C-C motif chemokine ligand 5): experiment (PMID 32140157)
- Prf1 (perforin 1 (pore forming protein)): experiment (PMID 32140157)
- Gzma (granzyme A): experiment (PMID 32140157)
- Tyrobp (TYRO protein tyrosine kinase binding protein): reported as DAP12; experiment (PMID 32140157)
- Fcer1g (Fc receptor, IgE, high affinity I, gamma polypeptide): experiment (PMID 32140157)
- Gzmm (granzyme M (lymphocyte met-ase 1)): experiment (PMID 32140157)
- Irf8 (interferon regulatory factor 8): experiment (PMID 32140157)
- Il2rb (interleukin 2 receptor, beta chain): reported as CD122; experiment (PMID 32140157)
- Gzmb (granzyme B): experiment (PMID 32140157)
- Nkg7 (natural killer cell group 7 sequence): experiment (PMID 32140157)
- Cd69 (CD69 antigen): review (PMID 33272899)

Cell Ontology: CL:0000623
Papers: Characterization of Rat ILCs Reveals ILC2 as the Dominant Intestinal Subset. Frontiers in immunology 2020 (PMID 32140157) | Multidimensional molecular controls defining NK/ILC6 identity in cancers. Seminars in immunology 2020 (PMID 33272899)
